# psychomotor behavior (GO:0036343)

Organism: Mus musculus
Source: miEAA, GO Annotations indirect mature

microRNAs (4):
mmu-miR-301b-3p, mmu-miR-335-3p, mmu-miR-340-5p, mmu-miR-692
